Organism: Mus musculus
Source: MSigDB 2026.2.Mm, Mammalian Phenotype Ontology

Members (5):
- Fam120c (family with sequence similarity 120, member C)
- Meis3 (Meis homeobox 3)
- Fnip1 (folliculin interacting protein 1)
- Itgb6 (integrin beta 6)
- Trex1 (three prime repair exonuclease 1)

Set: MP_DECREASED_LUNG_TISSUE_DAMPING
reduced value of the respiratory mechanical parameter (G) that is closely related to tissue resistance and reflects the energy dissipation in the lung tissues
Exact source: MP:0011048
